5,7-Dimethoxyflavone
Homo sapiens, DSigDB

Evidence: PubChem bioassay activity

Targets (10):
- ATAD5 (ATPase family AAA domain containing 5): Potency 23.0999 uM
- BRCA1 (BRCA1 DNA repair associated): Potency 7.9433 uM
- CASP3 (caspase 3)
- DLD (dihydrolipoamide dehydrogenase)
- HCRTR1 (hypocretin receptor 1)
- NR0B1 (nuclear receptor subfamily 0 group B member 1)
- SENP6 (SUMO specific peptidase 6)
- SENP7 (SUMO specific peptidase 7)
- SENP8 (SUMO peptidase family member, NEDD8 specific)
- TDP1 (tyrosyl-DNA phosphodiesterase 1): Potency 20.5962 uM
